# cis-Golgi network membrane

Organism: Candida albicans SC5314
Source: Gene Ontology annotations
Aspect: cellular component
Evidence codes: IBA biological aspect of ancestor

The lipid bilayer surrounding any of the compartments that make up the cis-Golgi network.

Genes annotated directly (1):
- CAALFM_C202870WA (TRAPP complex core subunit): is active in, IBA

Identifier: GO:0033106
Synonyms: cis Golgi network membrane
Parent terms: is a bounding membrane of organelle; part of cis-Golgi network
